ZSCAN30 (zinc finger and SCAN domain containing 30)
Homo sapiens, ChEA3 tissue library, endocrine glands

Content: genes co-expressed with the factor in samples of this tissue

Co-expressed genes (300):
CCDC122 NKTR ZNF471 NOPCHAP1 CPLANE1 DOP1A BAZ2B ALPK1 TUT4 ATP9B ERVW-1 ZNF814 LCLAT1 ACSM2A FRK AP000769.1 CFLAR B4GALNT2 KIAA1328 N4BP2L2 BPTF MTR SPTLC3 PCM1 ZNF721
MLH3 ZNF91 RABGAP1L WDR7 ZNF37A DDHD1 UTRN RPAP2 SHPRH CHD6 INTU SCART1 FSIP2 MYO9A RP11-317B17.4 CFAP69 FBXO15 HECTD4 KIAA0825 VPS13D BIRC6 ATXN3 RP11-124L9.2 ALMS1 AVL9
CTD-2553L13.7 BLTP1 ARID1B USP34 MKRN5P ADAM32 NR2C2 VPS13C HTR1DP1 ODF2L RREB1 TIGD1 SETX GOLGB1 KMT2C SYNE2 FNTA SMAD2 MON2 UBN2 LRBA MCM9 AKR1B15 ANKRD36B HERC1
MTRFR EVI5 RALGAPA2 FAM228B NMNAT1P1 SZT2 RGPD8 KDM4C MACF1 ACOT11 AC008072.1 RP11-848G14.5 EFCAB6 DMXL1 PATJ AFF1 AC124312.1 SLC5A3 FCRL5 APOL4 ERCC6 EFHC1 SPG11 TNRC6B AC104058.1
CCDC144A SLC2A3P2 DNAH7 RP11-320P11.1 ADGB RP11-342L8.2 MDN1 PIKFYVE PHB1P6 NDUFA3P2 NIPBL UBE2CP1 AKAP13 MIPOL1 RANBP2 RAB11FIP1P1 RP11-114N19.5 STK33 RAPGEF2 KIAA1671 DOCK5 FER RP11-255H23.2 CEP192 ZNF621
RUFY3 ATXN1 RP13-36G14.3 DICER1 N4BP2 CUBN RP11-106E7.1 ASTN2 ENOSF1 SASH1 PCDHA4 SECISBP2 ZNF354B WDR33 POTEC RP11-1264N5.1 RPL12P20 CLASP1 HLA-DPB2 BMP2KL NCOR1 CYP51A1P3 ZNF507 OTUD4P1 RP11-749H20.3
MYCBP2 RPL17P17 RALGAPA1 RPL17P3 RP1-3E10.2 LRIG3 ZBTB20 COA1 YBX1P3 DNM1P47 RASEF TNKS RP1-76C18.1 SPATA6L DDX10P1 RP11-98J23.1 CAPN7 RPS26P21 ZNF772 NFIA KPNA5 ATP1B1P1 RP11-220I1.4 RP11-95J11.1 NDUFB4P6
HECTD1 NANOGP4 AC003989.4 RP11-73E6.2 NFIB CCDC169 RP11-289A15.1 BBS9 GAPDHP39 TRIM2 USF3 DNAH6 AC005042.2 ITSN2 PPP1R8P1 DDX17 CAPS2 DDX3P1 CRYBG3 RP11-162G10.1 SMG1P5 BRD10 CLN5 ANKAR SMG1P1
DOCK1 AC006994.1 MDM4 SORL1 HDAC1P2 CLDN20 SETD5 MCTP2 CEP128 REL PHIP MAGI1 DCDC2B ANKRD36 RELCH ABCC9 MYO5C FARP1 HYDIN CCT4P2 MAB21L2 NECTIN4-AS1 SCAF11 HYDIN2 NF1
RP11-477L16.2 RP11-822E23.6 REV1 ZC3H14 SMG1P3 HTN1 OMG RP11-73M18.11 PPP6R3 ZNF84 ZNF559-ZNF177 GLG1 UBR2 CCDC90B LRIG2 COL4A3 ZC3H11D DUXB SLC22A25 ALDH7A1P1 CHD7 NBEAL1 AC003989.3 VPS8 ZNF280D
CYP3A5 DOCK11 DENND4C CHCHD4P5 PHB1P2 UNC80 AP002962.1 HIPK1 RP11-403I13.10 DMTF1 KYNU DOCK3 RP11-629O1.3 RANBP17 ZNF480 BCAS3 AC093826.1 AFDN TRMT9B TRRAP ZNF148 SSR1P1 ZNF43 GCNT1P1 SACK1F
PCDHGB9P KMT2A CCNL2P1 CCDC7 RP11-277I20.2 EFCAB13 ZNF594 AC026348.1 CBR4 VPS13B KLRD1 ADAMTSL3 RP11-677M14.6 KAT6B NRSN1 RP11-455G16.1 GTF2IRD2B CEP295 TSGA10 BICRAL PBX1 POLR3DP1 RP11-117N2.2 NR3C2 AC007000.10
